# visible (part 1 of 4)

Organism: Drosophila melanogaster
Source: FlyBase phenotype annotations (phenotypic class, or the anatomical structure affected)
Aspect: phenotypic class

A post-embryonic, macroscopic, anatomical phenotype.

Genes whose perturbation gives this phenotype (1598):
- slm10A: slm10A<1> (recessive)
- Hr51: Hr51<Z0001> PMID:19097190; Hr51<X1> (recessive) PMID:19097190
- Poxn: Poxn<hs.sev> PMID:11546747
- mdg: mdg<1> (recessive)
- 22F2: 22F2<22F2> (somatic clone) PMID:17717194
- cop: cop<1> (recessive)
- Hel89B: Hel89B<89B> (recessive) PMID:9891050; Hel89B<10> (recessive) PMID:9891050; Hel89B<9> (recessive) PMID:9891050
- para: para<Shu> (adult stage, dominant, female) PMID:27844061; para<Shu> (adult stage, male) PMID:27844061
- RpL19: RpL19<ex51> (dominant) PMID:8297785; RpL19<P> (dominant) PMID:8297785; RpL19<ex1> (dominant) PMID:8297785; 1 more
- rey: rey<1>; rey<3> (recessive); rey<2>
- Zyx: Zyx<Δ41> (adult stage, recessive) PMID:25728696
- 2033: 2033<2033> (dominant) PMID:11063695
- Orc4: Orc4<Y162C> (adult stage) PMID:31818869
- spn-F: spn-F<1> (adult stage) PMID:26092846
- Dsor1: Dsor1<XS520> (recessive) PMID:10075855; Dsor1<XS520> (recessive) PMID:10394362; Dsor1<XS520> (dominant) PMID:8722784; 3 more
- mesB: mesB<7> (recessive) PMID:8005411
- Sec6: Sec6<125> (adult stage, somatic clone) PMID:15897260; Sec6<20> (adult stage, somatic clone) PMID:15897260; Sec6<175> (adult stage, somatic clone) PMID:15897260
- morgue: morgue<126> PMID:21302253; morgue<457> PMID:21302253
- W36: W36<W36> PMID:15545659
- Rab11: Rab11<93Bi> (recessive) PMID:11454766; Rab11<EP3017> (somatic clone) PMID:16172984; Rab11<mo> PMID:16172984
- Cdc42: Cdc42<3> (somatic clone) PMID:19716703; Cdc42<6> PMID:9136014; Cdc42<6> PMID:10772800; 7 more
- Snoo (Sno oncogene): Snoo<GS-C517T> (dominant) PMID:17289352
- y: y<2U1-1>; y<A76a123>; y<vs5> (recessive) PMID:9738883; 130 more
- DptB: DptB<A3> (adult stage) PMID:37471548; DptB<KO> (adult stage) PMID:37471548
- CycE: CycE<2> (recessive) PMID:9691043; CycE<14.11G> (recessive) PMID:9691043; CycE<2> (recessive) PMID:9418862; 14 more
- faf: faf<BX3> (recessive) PMID:1295747; faf<FO8> (recessive) PMID:11102374; faf<FO8> (recessive) PMID:1295747; 18 more
- dbl: dbl<1> (recessive, cold sensitive) PMID:6276672
- CG18135: CG18135<MZ4CM3> (P-stage) PMID:38957808; CG18135<MZ4CM3> (adult stage) PMID:38957808
- rmp: rmp<1>
- nkd: nkd<3> (somatic clone) PMID:11274052
- mira: mira<αTub67C.mGFP6> (homeotic) PMID:16905128; mira<Δ103.αTub67C.mGFP6> (homeotic) PMID:16905128
- RpS23: RpS23<R67K> (adult stage) PMID:33495632
- bre (bright eye): bre<1> (recessive)
- Rel: Rel<E20> (dominant) PMID:18000549; Rel<E20> (adult stage) PMID:37471548; Rel<E20> (cold sensitive) PMID:18000549
- svp: svp<2.sev> PMID:10725247; svp<2.sev> PMID:9334280; svp<1.hs> (heat sensitive) PMID:8269843; 2 more
- na: na<har38> (recessive) PMID:9335606; na<1> (recessive) PMID:9335606; na<har85> (recessive) PMID:9335606
- M(2)56F: M(2)56F<3> (dominant); M(2)56F<2> (dominant); M(2)56F<7> (dominant)
- drw: drw<2> (recessive); drw<1> (recessive)
- l(2)k07813: l(2)k07813<k07813> (recessive) PMID:9491068
- mwg: mwg<1>
- ari-1: ari-1<unspecified> (recessive) PMID:10880484
- dta: dta<1> (recessive)
- M(2)105: M(2)105<1> (dominant) PMID:826447
- e(y)3: e(y)3<4>; e(y)3<2> (recessive) PMID:2558282; e(y)3<1> (recessive) PMID:2558282; 1 more
- slpr: slpr<BS06> PMID:16888342
- bs: bs<unspecified> (dominant, somatic clone) PMID:9136017; bs<03267> (dominant) PMID:11014820; bs<03267> (dominant) PMID:9550715; 30 more
- JV166: JV166<JV166> (recessive, somatic clone) PMID:16849596
- Gyc76C: Gyc76C<3L043> (somatic clone) PMID:26440503; Gyc76C<KG03723ex33> (adult stage, somatic clone) PMID:26440503
- Wnt2: Wnt2<66> (recessive) PMID:9553045; Wnt2<L> (recessive) PMID:9553045; Wnt2<I>; 9 more
- Rho1: Rho1<k07236> (recessive); Rho1<GMR.PH> PMID:9428514; Rho1<GMR.PH> PMID:11784000; 6 more
- brb: brb<2>
- insv: insv<23B> PMID:21765394; insv<23I> PMID:21765394
- bub: bub<2L-2> (somatic clone); bub<2L-2> (somatic clone) PMID:9136017
- Mudd: Mudd<1> (dominant)
- Orc1: Orc1<hs.PA> PMID:10228158
- boss: boss<marb-HSA.1> PMID:9256463; boss<RasGAP1-HSA.3> PMID:9256463; boss<RasGAP1-HSA.6> PMID:9256463; 6 more
- emc: emc<D> (dominant); emc<D> (dominant) PMID:2044965; emc<4218> PMID:8698238; 6 more
- lgs: lgs<ΔHD3> PMID:28296634; lgs<1-5> PMID:28296634; lgs<2-8> PMID:28296634
- milt (milton): milt<18-872>
- kkv: kkv<unspecified> (somatic clone) PMID:15998724
- knk: knk<unspecified> (somatic clone) PMID:15998724
- pubescent: pubescent<1>
- gl: gl<179> (recessive) PMID:11063695; gl<SAE-9> PMID:16415372; gl<3>; 7 more
- ninaC: 2.2.2<2.1.52> PMID:16118190; 2.2.2<2.2.2> PMID:16118190; 2.2.2<2.15.12> PMID:16118190
- Alu: Alu<56c> (dominant)
- chic: chic<37> (recessive) PMID:9450933; chic<37> (recessive) PMID:7600952; chic<R1> (recessive) PMID:9450933; 3 more
- CG32795: CG32795<M115> PMID:16333669
- ara: ara<1> PMID:8892233; ara<1> PMID:1627479; ara<B6.8> (recessive) PMID:9584101
- jing: jing<unspecified> (somatic clone) PMID:16510782; jing<47H6> (somatic clone) PMID:16510782; jing<22F3> (somatic clone) PMID:16510782
- l(2)46Di: l(2)46Di<22-40> (dominant) PMID:11810242; l(2)46Di<58-3> (dominant) PMID:11810242
- drp: drp<1> (recessive)
- bai: bai<G8545> (adult stage) PMID:26002470
- ey (eyeless): ey<2> (recessive); ey<2> (recessive) PMID:9584118; ey<W> (recessive); 14 more
- CSN1b: CSN1b<T12> (adult stage, somatic clone) PMID:28619822; CSN1b<T942> (adult stage, somatic clone) PMID:28619822
- S6kII: S6kII<D1> (recessive) PMID:16763554
- ifm(2)RU3: ifm(2)RU3<1> (recessive) PMID:10471711
- EloB (Elongin B): EloB<EP3132> (dominant) PMID:24204884
- heca: heca<del> (adult stage, somatic clone) PMID:30650363; heca<A43> (adult stage, somatic clone) PMID:30650363
- Taf9: Taf9<190> (recessive, somatic clone) PMID:25015288; Taf9<P1> (male, recessive) PMID:2558282; Taf9<P1> (male, recessive) PMID:10207100
- TBPH: TBPH<Δ142> (adult stage) PMID:23042786; TBPH<GD6943> (adult stage) PMID:23042786; TBPH<Q367X> (adult stage) PMID:23042786
- febB: febB<3> PMID:2116124; febB<2> PMID:2116124; febB<1> PMID:2116124
- Rab27: Rab27<Gal4-KO> (adult stage) PMID:33666175
- sw: sw<1> PMID:12454067
- Ser: Ser<Rpw> (dominant, cold sensitive); Ser<rev2-11> (somatic clone) PMID:8565848; Ser<RX82> (somatic clone) PMID:8565848; 16 more
- svs: svs<1>
- Wee1: Wee1<GMR.PP> PMID:12072468
- pb: pb<Rev3.HSPB> (recessive, heat sensitive) PMID:9215898; pb<Rev17.HSPB> (recessive, heat sensitive) PMID:9215898; pb<hs.PB> PMID:9654028; 34 more
- phyl (phyllopod): phyl<sev.PC> (dominant, heat sensitive) PMID:7888014; phyl<GMR.PC> (dominant) PMID:9267026; phyl<hs.sev> PMID:9267026; 4 more
- PolrMT: PolrMT<B12-3> (adult stage, conditional) PMID:21926302; PolrMT<A4A7> (conditional) PMID:21926302
- Dsp1: Dsp1<1> (homeotic) PMID:16299391; Dsp1<1> (adult stage, homeotic, recessive) PMID:11139505
- dor (deep orange): dor<23> (cold sensitive) PMID:9065698; dor<20> (heat sensitive) PMID:9065698; dor<20> (cold sensitive) PMID:9065698; 4 more
- rh: rh<1> (recessive) PMID:1634999
- l(1)1Bh: l(1)1Bh<9> (recessive) PMID:2503417
- EcR: EcR<M554fs> (recessive, somatic clone) PMID:11092806
- dl: dl<4> (dominant) PMID:18000549
- Klp64D: Klp64D<k1> (somatic clone) PMID:25063455
- Alp4: Alp4<07028> (adult stage) PMID:28753614
- Bap170: Bap170<Δ65> PMID:18573871
- dfa: dfa<1>
- sona: sona<13> PMID:27535473
- inv: inv<WRK3> (dominant) PMID:9347912; inv<en80> PMID:30662949; inv<unspecified> PMID:9729772; 8 more
- siw: siw<1> (recessive)
- Atg14: Atg14<EY14568> (adult stage, somatic clone) PMID:28077876; Atg14<Δ5.2> (adult stage, somatic clone) PMID:28077876
- kmr: kmr<1> (adult stage, recessive) PMID:31091453; kmr<2> (adult stage, recessive) PMID:31091453
- Oce: Oce<WC1> (recessive); Oce<1> (dominant)
- Cdc27: Cdc27<L7123> (recessive) PMID:12082146
- sn: sn<3> PMID:9295137; sn<3> PMID:12070612; sn<3> PMID:9529526; 29 more
- Ost: Ost<unspecified> (dominant) PMID:9136017; Ost<2L-32> (dominant); Ost<2L-32> (dominant) PMID:9136017
- sfl: sfl<03844> (recessive, somatic clone) PMID:11092814; sfl<KI.mNdst2> (adult stage) PMID:38616954
- sla: sla<1> (recessive)
- dome: dome<unspecified> (germline clone) PMID:16277982
- PTP-ER: PTP-ER<XE-3022> (recessive) PMID:10394362; PTP-ER<XE-2776> (recessive) PMID:10394362; PTP-ER<XE-3022> PMID:12810595; 2 more
- ple: ple<unspecified> (somatic clone) PMID:10607562; ple<ts1> (heat sensitive) PMID:19238209
- gbb: gbb<4> (recessive) PMID:9636086; gbb<4> (recessive) PMID:10769238; gbb<1> (recessive) PMID:10769238; 6 more
- srl: srl<KG08646> (adult stage) PMID:41343573
- blis: blis<2L-31> (somatic clone); blis<2L-31> (somatic clone) PMID:9136017
- 33R11: 33R11<33R11> (somatic clone) PMID:17717194
- mk: mk<1> (recessive)
- esc: esc<6> (homeotic) PMID:15031712; esc<1> (cell autonomous, somatic clone) PMID:14300094; esc<N174S> (adult stage, male limited) PMID:40539649; 2 more
- Mo25: Mo25<00274> (somatic clone) PMID:15975907
- wcy: wcy<A> (adult stage, somatic clone) PMID:26812014
- Snap29: Snap29<pd-1> (semidominant)
- Brms1: Brms1<264> (somatic clone) PMID:24976121
- Dll: Dll<18> (dominant) PMID:28305467; Dll<5> (dominant) PMID:28305467; Dll<11> (dominant) PMID:28305467; 18 more
- RpS3: RpS3<prv11> PMID:9539436; RpS3<unspecified> (dominant) PMID:18245325; RpS3<unspecified> (dominant) PMID:10497130; 7 more
- dfi: dfi<1>
- sd: sd<1> PMID:24137538; sd<1>; sd<R-106> PMID:2981758; 79 more
- Kap-alpha3: Kap-α3<D93> (somatic clone) PMID:19363474
- klu: klu<212lR51C> (recessive) PMID:9272953; klu<P212> PMID:9272953; klu<P819> PMID:9272953
- trr: trr<K414X> (adult stage, somatic clone) PMID:23459941; trr<K662X> (adult stage, somatic clone) PMID:23459941
- zf30C: zf30C<EP2228>; zf30C<k02506>; zf30C<EP518>
- g: g<50e> PMID:9303295; g<3> PMID:9303295
- pte: pte<1> (recessive)
- lacquered: lacquered<8> (recessive) PMID:3084184; lacquered<13>
- elav (embryonic lethal abnormal vision): elav<5> (somatic clone) PMID:26124284
- Sgp: Sgp<EY06744> (adult stage) PMID:30765784
- htl: htl<AB42> (adult stage) PMID:28753614
- Apc2: Apc2<N175K> (recessive) PMID:11862214
- Ack: Ack<86> PMID:22615583
- jvl (javelin-like): jvl<1> (adult stage) PMID:26092846
- Cdk1: Cdk1<E1-24> (recessive, somatic clone) PMID:15110045; Cdk1<E1-24> (heat sensitive) PMID:8020093; Cdk1<216P> (heat sensitive) PMID:8020093
- Vha100-2 (Vacuolar H[+] ATPase 100kD subunit 2): Vha100-2<D2> (somatic clone) PMID:32754202
- crb: crb<82-16> (recessive, somatic clone) PMID:20498073; crb<82-04> (recessive, somatic clone) PMID:20498073; crb<11A22> (cell autonomous, somatic clone) PMID:16440003
- wp: wp<D> (dominant)
- pur: pur<1> PMID:2113503; pur<1> (recessive) PMID:2113503
- RpS5a: RpS5a<2> (dominant) PMID:805750; RpS5a<1> (dominant) PMID:805750
- M(3)96C (Minute (3) 96C): M(3)96C<2> (dominant) PMID:805750
- slim-bristle: slim-bristle<1>
- bt (bent): bt<D> (dominant) PMID:1359548
- Ddc (Dopa decarboxylase): Ddc<unspecified> PMID:15998724; Ddc<ts2> PMID:8336700; Ddc<DE1> PMID:3106149; 2 more
- EMC8-9: EMC8-9<1> (adult stage, somatic clone) PMID:31263175
- btl: btl<LG19> (adult stage, somatic clone) PMID:22384378
- vac: vac<1> (recessive)
- aux: aux<G257E> PMID:20015953; aux<L78H> PMID:20015953; aux<I670K> PMID:20015953; 1 more
- Thin-wing: Thin-wing<1>
- brw (broader wing): brw<1>
- fw: fw<34e> PMID:9006078; fw<67>; fw<42> PMID:23973164; 6 more
- hry: hry<i22> (dominant) PMID:8923297; hry<1> (recessive, somatic clone) PMID:10693810; hry<unspecified> (recessive) PMID:28305529; 4 more
- Mp: Mp<f07253> PMID:21477650
- mis: mis<1> (recessive)
- Manf: Manf<Δ112> (adult stage) PMID:27365452; Manf<Δ96> (adult stage) PMID:27365452
- gfr: gang-of-four<2> (somatic clone) PMID:20473027; gang-of-four<4> (somatic clone) PMID:20473027; gang-of-four<1> (somatic clone) PMID:20473027; 1 more
- trk: trk<1> (embryonic stage, recessive) PMID:19965758
- rk: rk<unspecified> (recessive) PMID:10471707; rk<11P> (recessive); rk<1> (recessive); 7 more
- kiwi: kiwi<2R-3> (somatic clone); kiwi<unspecified> (somatic clone) PMID:9136017; kiwi<2R-3> (somatic clone) PMID:9136017
- cv-c: cv-c<1> (recessive) PMID:21228159; cv-c<M1> (recessive) PMID:28305413; cv-c<1> (adult stage) PMID:30904609
- Flacc: Flacc<A> (adult stage, male) PMID:29555755
- sgg: sgg<M11> (embryonic stage, germline clone, maternal effect, recessive) PMID:17179138; sgg<32> (recessive, somatic clone) PMID:9428415; sgg<32> (recessive, somatic clone) PMID:10049571; 11 more
- Gos28: Gos28<1> (recessive) PMID:25261468
- dft: dft<1>
- smd: smd<1> (recessive)
- Tsc1: Tsc1<Q600X> (somatic clone) PMID:17301792; Tsc1<Q600X> (recessive, somatic clone) PMID:11348592; Tsc1<W243X> (recessive, somatic clone) PMID:11348591; 3 more
- fnc: fnc<1>
- tha: tha<1>
- Efr: Efr<3> PMID:19948734
- MESK2: MESK2<k05623> (recessive) PMID:9491068
- pe: pe<1>
- Bx: Bx<1> (dominant) PMID:15147766; Bx<1> (dominant) PMID:9744867; Bx<1> (dominant) PMID:18202376; 59 more
- Ythdc1: Ythdc1<ΔN> PMID:27919077
- rdgC (retinal degeneration C): rdgC<306> (recessive) PMID:2361011
- Eye: Eye<1> (dominant)
- shb: shb<1>
- elgi: elgi<1> (adult stage, recessive) PMID:30699121
- tyn: tyn<1> (larval stage, recessive) PMID:30576352; tyn<2> (larval stage, recessive) PMID:30576352
- ton: ton<1> (recessive)
- lt: lt<unspecified> (recessive) PMID:814038; lt<9> PMID:823073; lt<10> PMID:823073; 3 more
- scaf: scaf<11> (recessive) PMID:20530545; scaf<PBss> (recessive) PMID:20530545; scaf<f01332> (recessive) PMID:20530545
- Gp150: Gp150<k11107b> PMID:11867535; Gp150<3> PMID:11867535; Gp150<k11120b> PMID:11867535; 2 more
- not: not<1> (somatic clone) PMID:15998724
- Me: Me<65d> (dominant)
- thiv: thiv<1> (recessive, cold sensitive)
- alo: alo<1> (recessive)
- sbr (small bristles): sbr<1> PMID:11779805; sbr<1>; sbr<mgln> (somatic clone) PMID:11779805; 1 more
- rux (roughex): rux<8> (recessive) PMID:8020091; rux<GMR.PT> PMID:12072468; rux<4> (recessive) PMID:8020091; 5 more
- mul: mul<EF406>; mul<2>; mul<12>; 9 more
- E(faf)bE184: E(faf)bE184<bE377> PMID:9332974; E(faf)bE184<bE432> PMID:9332974; E(faf)bE184<bE198> PMID:9332974; 1 more
- Appl: Appl<d> PMID:16628230
- Gfat1: Gfat1<zep-LP13> (embryonic stage) PMID:35159258; Gfat1<I400-8> (embryonic stage) PMID:35159258
- BRWD3: BRWD3<PX1> (somatic clone) PMID:16904300; BRWD3<PX2> (somatic clone) PMID:16904300
- CSN8: CSN8<unspecified> (somatic clone) PMID:18298797; CSN8<50-2> (somatic clone) PMID:18298797
- smp: smp<1>
- ebi: ebi<E90> (recessive) PMID:10215623; ebi<P7> (recessive) PMID:10215623
- Rab32: Rab32<ltd-1> (adult stage) PMID:33666175; Rab32<unspecified> (recessive) PMID:814038
- rue: rue<k5> (recessive) PMID:17249041; rue<k5> (recessive, heat sensitive) PMID:3095179
- spdo (sanpodo): spdo<C55> (somatic clone) PMID:23609534; spdo<C55> (somatic clone) PMID:20053677
- Pri: Pri<L>; Pri<1>
- Gmd: Gmd<B3-1> (adult stage, conditional) PMID:21926302
- hyd: hyd<K3.5> (somatic clone) PMID:12421709
- Forkoid: Forkoid<1> (dominant)
- Uba1: Uba1<B2> (somatic clone) PMID:18820468; Uba1<A7> (somatic clone) PMID:18820468; Uba1<A1> (somatic clone) PMID:18820468; 10 more
- slb: slb<1> (recessive)
- eg: eg<84B> PMID:8625804; eg<P289> (recessive) PMID:9216994; eg<spy> (recessive) PMID:5399224; 10 more
- mTor: mTor<ΔP> (adult stage) PMID:26544867; mTor<ΔP> (adult stage, somatic clone) PMID:26812014
- m: m<mu> (recessive) PMID:807842; m<33d>; m<PS> (dominant); 10 more
- Bsb: Bsb<2> (dominant) PMID:12070612; Bsb<1> (dominant)
- lme: lme<1>
- polybromo (polybromo): polybromo<EY14730> (dominant) PMID:21146519; polybromo<EY14080> (dominant) PMID:21146519
- rdgA: rdgA<1> PMID:15755798
- Ppcs: Ppcs<1> PMID:18407920; Ppcs<1>
- by: by<1> PMID:12874122; by<33c> (adult stage) PMID:37510408; by<2> (recessive) PMID:12874122; 2 more
- Hrb27C (Heterogeneous nuclear ribonucleoprotein at 27C): Hrb27C<k10413> PMID:9372958; Hrb27C<J6> (recessive, third instar larval stage) PMID:30257938; Hrb27C<F2-1> (recessive, third instar larval stage) PMID:30257938; 2 more
- sti: sti<Z3-5829> (recessive) PMID:18245345
- Lnk (Lnk): Lnk<4Q3> (somatic clone) PMID:19680438; Lnk<4H2> (somatic clone) PMID:19680438; Lnk<6S2> (somatic clone) PMID:19680438; 1 more
- hppy: hppy<SH1261> PMID:20457147
- Dcp-1: Dcp-1<ΔN.GMR> PMID:16645642; Dcp-1<ΔN.GMR> PMID:16485033; Dcp-1<ΔN.GMR> PMID:10733594; 2 more
- RpL15: RpL15<unspecified> PMID:11293800
- stw: stw<D> (semidominant)
- ck: ck<UAM21> PMID:12235290; ck<TE35BC> PMID:2123463; ck<BG00682> (recessive); 2 more
- Mot-K: Mot-K<1> (dominant)
- temp: temp<B> (somatic clone) PMID:24492843; temp<C> (somatic clone) PMID:24492843; temp<D> (somatic clone) PMID:24492843; 4 more
- pyd: pyd<tex2> PMID:18423436; pyd<unspecified> (recessive) PMID:28305529; pyd<xvt>; 1 more
- trol: trol<JO271.49> (adult stage) PMID:36343860; trol<JO271.49> (P-stage) PMID:36343860; trol<2> PMID:4631596
- ss: ss<unspecified> (somatic clone) PMID:16773339; ss<aC5> (recessive) PMID:6821249; ss<aC8> (recessive) PMID:6821249; 48 more
- dre: dre<CS> PMID:2113503
- ifm(2)RU6: ifm(2)RU6<1> (recessive) PMID:10471711
- mwh: mwh<unspecified> (adult stage, recessive, somatic clone) PMID:10331974; mwh<1> (recessive); mwh<1> (recessive) PMID:20124028; 6 more
- PGRP-LF: PGRP-LF<200> (adult stage) PMID:18474356
- mfs(3)G: mfs(3)G<1>
- Nrx-IV: Nrx-IV<2511> PMID:8978610; Nrx-IV<14> PMID:8978610; Nrx-IV<319> PMID:8978610; 2 more
- Moe: Moe<NES> (adult stage, male) PMID:33606336; Moe<C858>
- Mrtf: Mrtf<Δ7> PMID:15239956; Mrtf<EPg37532> (recessive) PMID:15239956
- Pal1: Pal1<2> (dominant); Pal1<ta-1>; Pal1<2>
- ney: ney<1> (recessive)
- EK3-3: EK3-3<unspecified> (dominant) PMID:11063697
- ewg: ewg<1> (recessive) PMID:3135237
- der: der<1> (recessive)
- Eogt: Eogt<ex10> (somatic clone) PMID:23671640
- nAChRalpha2: nAChRα2<KO.dsRed+> (adult stage) PMID:35575460
- nAChRalpha1: nAChRα1<KO.dsRed+> (adult stage) PMID:35575460
- cm: cm<1> (recessive) PMID:10589826
- GatA: GatA<112> (somatic clone) PMID:18245325; GatA<50> (somatic clone) PMID:18245325; GatA<JR113> (recessive, somatic clone) PMID:16849596; 4 more
- Prosbeta2: Prosβ2<1> (dominant, heat sensitive) PMID:15238521
- Rab6 (Rab6): Rab6<D40C> (recessive) PMID:10459009; Rab6<D9D> (recessive) PMID:10459009; Rab6<D23A> (recessive) PMID:10459009; 14 more
- ber: ber<1> (recessive)
- bf (brief): bf<1>
- ASPP (Ankyrin-repeat, SH3-domain, and Proline-rich-region containing Protein): ASPP<8> PMID:18061561
- flw: flw<2> (recessive) PMID:410901; flw<1> (dominant); flw<3> (recessive) PMID:3135237; 1 more
- stan: stan<E59> (cell autonomous, recessive, somatic clone) PMID:10490098
- cad: cad<2> (somatic clone) PMID:10476966
- bab1: bab1<PR24> (dominant, heat sensitive) PMID:7910551; bab1<PR23> (recessive) PMID:7910551; bab1<PR24> (recessive) PMID:7910551; 4 more
- tht: tht<1>
- wek: wek<05271a> (recessive) PMID:10471707; wek<05271a> (recessive)
- Tnpo: Tnpo<G736D> (adult stage, somatic clone - tissue specific) PMID:34314705
- ltl: ltl<2> (somatic clone) PMID:21266407
- srd: srd<1>
- crm: crm<5> PMID:4624778; crm<swa>; crm<7> PMID:4624778; 5 more
- fru: fru<3> (adult stage) PMID:28753614
- bab2: bab2<E6> (recessive) PMID:11973274; bab2<ftz-f1-66.3> (dominant, male) PMID:11117736; bab2<E3> (recessive) PMID:11973274; 5 more
- msps: msps<MJ15> PMID:10477755
- f: f<3> PMID:9295137; f<E> (recessive); f<53a13> (recessive); 20 more
- MED1: MED1<O2> (adult stage, somatic clone - Minute background) PMID:30670567
- Au: Au<1> (dominant)
- shtd: shtd<1>
- CG2926: CG2926<HK251>
- sgl: sgl<08310> (somatic clone) PMID:9217004
- mir-bft: mir-bft<Δ263a> PMID:20563308
- Pcl: Pcl<1> (dominant, homeotic) PMID:11274417; Pcl<10> (adult stage, dominant) PMID:9256357; Pcl<3> (dominant) PMID:6813190; 14 more
- crp: crp<k08106b>; crp<k21602> (recessive); crp<k06207> (recessive); 1 more
- zfh1: zfh1<hs.PL> (heat sensitive) PMID:1680377
- mch: mch<1>
- px: px<1> PMID:10556047; px<e02948>; px<2>; 11 more
- Bin1 (Bicoid interacting protein 1): Bin1<R7-18> (dominant)
- Sirt1: Sirt1<2A-7-11> (adult stage) PMID:27623778
- Re: Re<1> (dominant)
- RpL13A: RpL13A<EP3614.A> (adult stage, dominant) PMID:16326033
- gr: gr<1>
- cv-2: cv-2<1> PMID:21266407; cv-2<225-3> (dominant) PMID:16648592; cv-2<M1> (recessive) PMID:28305413; 3 more
- ano: ano<1> (recessive)
- grape: grape<CA> PMID:2113503
- B-H2 (BarH2): B-H2<55> (recessive) PMID:10648235
- Girdin: Girdin<101> PMID:26058848; Girdin<20> PMID:26058848
- corto: corto<l1> (dominant) PMID:21401930; corto<l1> (dominant) PMID:24204884; corto<420> (somatic clone) PMID:24204884; 4 more
- lms: lms<S119> (recessive) PMID:21179520; lms<S95> (recessive) PMID:21179520
- ec: ec<PlacZ> (recessive) PMID:17612403; ec<unspecified> (recessive) PMID:17247151; ec<1> (recessive) PMID:17612403; 6 more
- man: man<1> PMID:2113503
- IKKepsilon: IKKε<1> (adult stage) PMID:26092846
- thick: thick<1> (adult stage)
- Ssdp (Sequence-specific single-stranded DNA-binding protein): Ssdp<neo48> (somatic clone) PMID:17409113
- wg: wg<l-12> (heat sensitive) PMID:12114628; wg<l-12> (heat sensitive) PMID:7969450; wg<l-12> (heat sensitive) PMID:8749396; 59 more
- Cyfip: Cyfip<85.1> (adult stage, somatic clone) PMID:21884694
- cno: cno<mis1> PMID:7698650; cno<mis1> (recessive) PMID:11151297; cno<2> (recessive) PMID:7698650
- e(y)5: e(y)5<1> (recessive) PMID:2558282; e(y)5<3> (recessive) PMID:2558282; e(y)5<2> (recessive) PMID:2558282
- prom: prom<04012b> PMID:11782408
- rst: rst<6> (recessive) PMID:10978286; rst<4>; rst<5>; 2 more
- db: db<L17> PMID:2118870; db<1> PMID:2118870; db<e25> PMID:2118870
- ocm (over compensating males): ocm<V1334D> (somatic clone) PMID:23565249; ocm<P1198Z> (somatic clone) PMID:23565249
- Tfb5: Tfb5<SH1279> PMID:22865882
- asRNA:bsAS: asRNA:bsAS<KO> (adult stage) PMID:33370262
- fl(2)d: fl(2)d<k16105> (recessive) PMID:10471706
- D: D<7> (dominant); D<7> (dominant) PMID:10753518; D<r8> (dominant); 12 more
- Zmynd10: Zmynd10<EY10866> PMID:23891471
- l(2)46Dj: l(2)46Dj<90-17> (dominant) PMID:11810242
- Cip4: Cip4<Δ32> PMID:19716703
- ksr: ksr<j5E2> (dominant) PMID:16648592; ksr<S-548> (recessive) PMID:10394362; ksr<S-548> PMID:9383057
- Pec: Pec<1> (heat sensitive)
- msf: msf<unspecified> (recessive) PMID:814038
- Kr: Kr<If-1> PMID:1634999; Kr<If-1> PMID:21186352; Kr<If-1> (dominant) PMID:11007492; 7 more
- fbl (fumble): fbl<1> PMID:18407920; fbl<Ubi-p63E.Tag:FLAG>; fbl<1>
- eya (eyes absent): eya<D3> (recessive) PMID:9527880; eya<D3> (recessive) PMID:9622628; eya<D6> (recessive) PMID:9527880; 100 more
- mib2: mib2<S1456> PMID:28282454; mib2<S1259> PMID:28282454
- PolQ: PolQ<D2> (recessive) PMID:8417992; PolQ<D7> (recessive) PMID:8417992; PolQ<D14> (recessive) PMID:8417992; 4 more
- CycA: CycA<hari> (recessive) PMID:1386306
- mEFG1: mEFG1<27Ea-7> (recessive) PMID:2108904
- Rok: Rok<2> (recessive, somatic clone) PMID:17409077; Rok<2> (recessive, somatic clone) PMID:11301004; Rok<cat.GMR> PMID:16882341
- seg (short egg): seg<1> (embryonic stage) PMID:7286449
- Dns: Dns<1> (dominant) PMID:8660866
- Pkn: Pkn<k11209> PMID:24531729; Pkn<rG232> PMID:8807296; Pkn<rG232> PMID:24531729; 6 more
- br: br<npr-3> (recessive, somatic clone) PMID:11092806; br<uq> (recessive); br<23> (recessive, cold sensitive); 5 more
- w::Dmau\w: w::Dmau\w<pch.tGa> PMID:8913752
- mbt: mbt<P1> PMID:9811608; mbt<P1> (recessive) PMID:17097274; mbt<P3> (recessive) PMID:17097274; 1 more
- dsr: dsr<M1> PMID:28305413
- L: L<G1>; L<fee> PMID:19733656; L<G3>; 30 more
- net: net<unspecified> (recessive) PMID:9753679; net<383> (recessive) PMID:11404331; net<B27> (recessive); 13 more
- Ype (Yippee): Ype<eb>; Ype<Chi-A> (adult stage) PMID:35266526
- hocher: hocher<MBT> PMID:8830723
- ND-PDSW: ND-PDSW<k10101> (recessive, somatic clone) PMID:16849596
- l(1)16Fl: l(1)16Fl<3014> PMID:2116353
- nAChRalpha5: nAChRα5<KO.dsRed+> (adult stage) PMID:35575460
- rasp: rasp<MS19> (recessive, somatic clone) PMID:11748147; rasp<M82> (recessive, somatic clone) PMID:11748147; rasp<MS7> (recessive, somatic clone) PMID:11748147; 6 more
- wdb: wdb<IP> (somatic clone) PMID:18827008; wdb<IP> (somatic clone) PMID:12091318
- Mod(Prat:bw)2-5 (Mod(Prat:bw)2-5): Mod(Prat:bw)2-5<2-5> (recessive) PMID:12930749
- l(3)77CDk: l(3)77CDk<A1> (recessive) PMID:10581285
- Atg17: Atg17<MI01469> PMID:23819996
- nac: Gfr<1> (dominant, maternal effect) PMID:2463162; Gfr<1> (dominant, paternal effect) PMID:2463162; Gfr<1> (recessive, cold sensitive) PMID:8404529
- noi: noi<20> PMID:9528755
- hl: hl<1> (recessive)
- M(2)92: M(2)92<1> (dominant) PMID:826447
- Caf1-55: Caf1-55<long> (somatic clone) PMID:21490066; Caf1-55<short> (somatic clone) PMID:21490066; Caf1-55<med> (somatic clone) PMID:21490066
- pnr: pnr<VX6> (somatic clone) PMID:14623824; pnr<VX6> (somatic clone) PMID:15976174; pnr<D2> (dominant) PMID:7916679; 23 more
- l(3)Me10: l(3)Me10<1> (recessive, somatic clone) PMID:15110045
- Nct: Nct<PIE-6> PMID:16415372; Nct<5P3> (recessive, somatic clone) PMID:12149455
- som: som<1> (recessive)
- Rab10: Rab10<CRISPR> (adult stage) PMID:33666175
- fin: fin<1>
- Dp (DP transcription factor): Dp<a1> (recessive) PMID:9271122; Dp<a4> (recessive) PMID:9271122; Dp<a2> (recessive) PMID:9271122; 2 more
- E(faf)E263 (Enhancer of faf E263): E(faf)E263<E263> PMID:9332974
- mthl5: mthl5<MB03076> (adult stage, recessive) PMID:33653875
- Ipk2: Ipk2<20B> (P-stage) PMID:26647185
- Dg: Dg<EP2241> PMID:18093579; Dg<O86>
- Awh: Awh<9> PMID:8582291; Awh<2> PMID:8582291; Awh<8> PMID:8582291; 17 more
- crooked-setae: crooked-setae<2> (recessive)
- DENR: DENR<KO> (P-stage) PMID:32938929
- Act88F: Act88F<8> (recessive) PMID:3135237
- obk: obk<1> (recessive) PMID:11806638
- path: Pth<1> (dominant) PMID:10519069
- E(faf)E337: E(faf)E337<E337> PMID:9332974
- lw: lw<1>
- bun: bun<200B> (recessive, somatic clone) PMID:18226226; bun<A-Q609X> (recessive, somatic clone) PMID:18226226; bun<A-R508W> (recessive, somatic clone) PMID:18226226; 8 more
- 33AC1: 33AC1<33AC1> (somatic clone) PMID:17717194
- 2R-L: 2R-L<84-2> (somatic clone); 2R-L<84-2> (somatic clone) PMID:9136017
- wt: wt<1> (adult stage)
- deg: deg<L12> PMID:1627479
- Myb: Myb<1> (recessive) PMID:9512517; Myb<1> (recessive); Myb<2> (recessive) PMID:9512517; 1 more
- a: a<bar>; a<ba2>; a<ba>; 3 more
- Ret: Ret<MEN2A.GMR> PMID:24676055; Ret<GMR.PR> PMID:15965261; Ret<MEN2A.GMR> PMID:20386724; 8 more
- Rm62 (Rm62): Rm62<E> (dominant) PMID:9335603
- ken: ken<unspecified> (somatic clone) PMID:15998724; ken<1> PMID:14518006; ken<ok> PMID:14518006
- tho2: tho2<macadamia-46.3> (somatic clone) PMID:23450845; tho2<macadamia-26.3> (somatic clone) PMID:23450845; tho2<macadamia-19.2> (somatic clone) PMID:23450845; 2 more
- stg: stg<RXT13> (recessive) PMID:10452846; stg<Dr-FA30> (recessive) PMID:10452846; stg<Dr-mr21> (recessive) PMID:10452846; 3 more
- CrebA: CrebA<unspecified> (somatic clone) PMID:15998717; CrebA<wR23> (larval stage) PMID:32613751
- tay: tay<EP-866-Rev40> (adult stage, somatic clone) PMID:24348264; tay<EP-866-Rev34> (adult stage, somatic clone) PMID:24348264
- tak: tak<V27> (somatic clone) PMID:9755209; tak<82-8> (somatic clone) PMID:9136017; tak<82-8> (somatic clone); 2 more
- Akt: Akt<1> (recessive) PMID:10962553; Akt<T342D.S505D.GMR> PMID:18628395; Akt<1> (somatic clone) PMID:12908874; 3 more
- Sod1: Sod1<n1> PMID:7567977
- Sp1: Sp1<HR> (adult stage) PMID:32738261; Sp1<ΔBTD-box> (adult stage) PMID:32738261
- mus304: mus304<4> (recessive) PMID:10733527; mus304<D2> (recessive) PMID:10733527; mus304<D1> (recessive) PMID:10733527; 2 more
- fla: fla<1> (recessive)
- c (curved): c<C-K> (dominant)
- unk: unk<R11> (dominant) PMID:1339381; unk<R23> (dominant) PMID:1339381; unk<r93b> (dominant) PMID:1339381; 4 more
- capt: capt<E593> (recessive, somatic clone) PMID:10847682; capt<E636> (recessive, somatic clone) PMID:10847682
- Dlish: Dlish<04> (adult stage) PMID:27692068; Dlish<4506> (adult stage) PMID:27692068
- rn: rn<roe-1> PMID:8846898; rn<roe-1> PMID:3095179; rn<roe-3> PMID:8846898; 16 more
- Pxd: Pxd<i1del> (adult stage) PMID:40063800
- caup: caup<1> PMID:1627479; caup<1> PMID:8892233; caup<rF209> PMID:8892233
- miPEP-8: miPEP-8<alt> (adult stage) PMID:33892772
- crt: crt<1>
- aurA (aurora A): aurA<37> PMID:16890155
- bkl: bkl<1>
- kuz: kuz<e29-4> PMID:9244301; kuz<H143> (recessive, somatic clone) PMID:9428413; kuz<k11804> (recessive, somatic clone) PMID:9428413; 8 more
- M(1)8F: M(1)8F<1>
- l(1)291-53 (lethal (1) 291-53): l(1)291-53<1> (recessive) PMID:17246887
- brk: brk<CMGM> (somatic clone) PMID:24086079; brk<Δ3RCM> PMID:24086079; brk<unspecified> (cell autonomous, recessive, somatic clone) PMID:10094047; 8 more
- chn: chn<4> (somatic clone) PMID:21762412; chn<ECJ1> (recessive, somatic clone) PMID:15703278; chn<ECJ1> (recessive)
- dpy: dpy<unspecified> (recessive); dpy<o2v2> (recessive); dpy<T56e> (recessive); 18 more
- ny: ny<1> (cold sensitive)
- vm1: vm1<1>
- osp: osp<alw>; osp<rJ571> (recessive); osp<rJ571> (recessive) PMID:10471706; 3 more
- btl::Egfr: btl::Egfr<Mod> PMID:10331978
- ci (cubitus interruptus): ci<1> (recessive) PMID:7705626; ci<D> (recessive) PMID:8482414; ci<1> (recessive) PMID:2166702; 28 more

Identifier: FBcv:0000354
Parent terms: is a phenotype
Child terms with annotated genes: abnormal eye color (153); abnormal body color (100); abnormal body size (283)
